# MP_ABNORMAL_CD4_POSITIVE_T_CELL_DIFFERENTIATION

Organism: Mus musculus
Source: MSigDB 2026.2.Mm, Mammalian Phenotype Ontology

atypical production of or inability to produce the subset of T lymphocytes that carry the CD4 marker, recognize intravesicular peptides bound to MHC class-II molecules, and turn on antibody production

Members (72):
- Rsad2 (radical S-adenosyl methionine domain containing 2)
- Il13 (interleukin 13)
- Atm (ataxia telangiectasia mutated)
- Rel (Rel proto-oncogene, NFKB subunit)
- Elf4 (E74 like ETS transcription factor 4)
- Il21r (interleukin 21 receptor)
- Cd247 (CD247 antigen)
- Prkdc (protein kinase, DNA activated, catalytic polypeptide)
- Col10a1 (collagen, type X, alpha 1)
- Pcsk1 (proprotein convertase subtilisin/kexin type 1)
- Ctsl (cathepsin L)
- Jak3 (Janus kinase 3)
- Cd274 (CD274 antigen)
- Nfkb2 (nuclear factor of kappa light polypeptide gene enhancer in B cells 2, p49/p100)
- Batf (basic leucine zipper transcription factor, ATF-like)
- Prkcq (protein kinase C, theta)
- Vav1 (vav guanine nucleotide exchange factor 1)
- Il4 (interleukin 4)
- Arl4d (ADP-ribosylation factor-like 4D)
- Map4k3 (mitogen-activated protein kinase kinase kinase kinase 3)
- Cd83 (CD83 antigen)
- Il27 (interleukin 27)
- Ciita (class II transactivator)
- Lmbr1l (limb region 1 like)
- Smad3 (SMAD family member 3)
- Cd1d1 (CD1d1 antigen)
- Bhlhe41 (basic helix-loop-helix family, member e41)
- Gadd45g (growth arrest and DNA-damage-inducible 45 gamma)
- Tox2 (TOX high mobility group box family member 2)
- Ptger1 (prostaglandin E receptor 1 (subtype EP1))
- Nckap1l (NCK associated protein 1 like)
- Irf4 (interferon regulatory factor 4)
- Stat6 (signal transducer and activator of transcription 6)
- Stat1 (signal transducer and activator of transcription 1)
- Dock8 (dedicator of cytokinesis 8)
- Rftn1 (raftlin lipid raft linker 1)
- Cish (cytokine inducible SH2-containing protein)
- Sit1 (suppression inducing transmembrane adaptor 1)
- Zfp35 (zinc finger protein 35)
- Zbtb7b (zinc finger and BTB domain containing 7B)
- Il2 (interleukin 2)
- Clec4n (C-type lectin domain family 4, member n)
- Ptprc (protein tyrosine phosphatase receptor type C)
- Cd8a (CD8 subunit alpha)
- Zfp335 (zinc finger protein 335)
- Ifngr2 (interferon gamma receptor 2)
- Tox (thymocyte selection-associated high mobility group box)
- Sash3 (SAM and SH3 domain containing 3)
- Gpr174 (G protein-coupled receptor 174)
- Rasgrp1 (RAS guanyl releasing protein 1)
- Unc93b1 (unc-93 homolog B1, TLR signaling regulator)
- Lck (lck proto-oncogene, Src family tyrosine kinase)
- Il23r (interleukin 23 receptor)
- C3ar1 (complement component 3a receptor 1)
- Dock2 (dedicator of cyto-kinesis 2)
- Tpp2 (tripeptidyl peptidase II)
- Mapk9 (mitogen-activated protein kinase 9)
- Sema4a (sema domain, immunoglobulin domain (Ig), transmembrane domain (TM) and short cytoplasmic domain, (semaphorin) 4A)
- Icosl (icos ligand)
- Il17ra (interleukin 17 receptor A)
- Tslp (thymic stromal lymphopoietin)
- Gadd45b (growth arrest and DNA-damage-inducible 45 beta)
- Card11 (caspase recruitment domain family, member 11)
- Bhlhe40 (basic helix-loop-helix family, member e40)
- Mapk8 (mitogen-activated protein kinase 8)
- Pgap3 (post-GPI attachment to proteins 3)
- Slc1a5 (solute carrier family 1 (neutral amino acid transporter), member 5)
- Stk4 (serine/threonine kinase 4)
- Stat4 (signal transducer and activator of transcription 4)
- Tbx21 (T-box 21)
- Themis (thymocyte selection associated)
- Plpp6 (phospholipid phosphatase 6)

Exact source: MP:0008076
